GO Biological Process 2018
Organism: Danio rerio
Source: FishEnrichr
Each entry lists genes annotated to a Gene Ontology biological process.

cdc14ab, si:ch1073-266p11, cdc14b, cdc14aa, aurkb, ewsr1a, kif23 (mitotic spindle elongation (GO:0000022))
prmt7, LOC108182725, si:ch211-51i16, ndufaf5, art4, si:ch211-145b13 (peptidyl-arginine modification (GO:0018195))
ascl1a, stk11, cdx1b, agr2, tsc2 (columnar/cuboidal epithelial cell differentiation (GO:0002065))
mfsd2ab, slc17a5, scfd1, si:ch1073-513e17, mfsd2aa (carbohydrate derivative transport (GO:1901264))
lcmt1, agtpbp1, atg12, atg4b, atg4a, atg5, atg7 (C-terminal protein amino acid modification (GO:0018410))
fxr1, fxr2, fmr1, ctnna2, smn1 (regulation of synapse organization (GO:0050807))
exosc7, exosc8, exosc9, eri1, gnl3, exosc2, exosc3 (exonucleolytic trimming involved in rRNA processing (GO:0000459))
wdr81, atg14, atg13, sqstm1, rb1cc1, atg7 (selective autophagy (GO:0061912))
npas4l, cdkn1bb, hsf4, myh11a, cdkn1ba (regulation of epithelial cell differentiation (GO:0030856))
cacnb4a, cacnb3b, cacnb2a, cacnb1, cacnb4b, cacnb3a, selenon, cacnb2b (regulation of calcium ion transmembrane transporter activity (GO:1901019))
ache, LOC101884918, LOC799259, chata, slc5a7a, slc44a4 (acetylcholine metabolic process (GO:0008291))
LOC101884918, LOC799259, chata, slc5a7a, slc44a4 (acetate ester biosynthetic process (GO:1900620))
gpr161b, mc4r, vipb, ghrh, mrap2b, vip (positive regulation of cyclic nucleotide biosynthetic process (GO:0030804))
gpr161b, mc4r, vipb, ghrh, mrap2b, vip (positive regulation of cAMP metabolic process (GO:0030816))
gpr161b, mc4r, vipb, ghrh, mrap2b, vip (positive regulation of purine nucleotide biosynthetic process (GO:1900373))
prdm12b, lhx3, lhx4, evx2, evx1, mib1, gli1 (cell fate specification involved in pattern specification (GO:0060573))
lrsam1, apela, vipb, vip, zar1, lhfpl2a (positive regulation of multi-organism process (GO:0043902))
apela, vipb, vip, zar1, lhfpl2a (positive regulation of reproductive process (GO:2000243))
uqcc2, cox7a1, scn1lab, cox7a2a, cox7a2b, cox7a2l (regulation of generation of precursor metabolites and energy (GO:0043467))
uqcc2, cox7a1, scn1lab, cox7a2a, cox7a2b, cox7a2l (regulation of ATP metabolic process (GO:1903578))
tdgf1, gata5, gata4, gata6, snai1b (cardioblast migration (GO:0003260))
pkd1a, pkd1b, ankrd13c, pkd2, kctd15a (regulation of macromolecule biosynthetic process (GO:0010556))
myog, ripor2, mapk14a, mapk14b, myod1, myf6, myf5 (positive regulation of syncytium formation by plasma membrane fusion (GO:0060143))
si:dkey-7f3, zgc:162608, yy1b, apoa4a, apoa4b, pparg (acylglycerol homeostasis (GO:0055090))
sytl2b, syt3, syt4, syt7b, zgc:101731, syt7a, stx5al, syt8 (si:ch211-208k15)
gclc, cnr2, mtrr, adi1, cnr1 (sulfur amino acid metabolic process (GO:0000096))
ercc2, msh6, ercc3, terf2ip, si:dkey-157g16, fign, fignl1, rtel1 (regulation of DNA recombination (GO:0000018))
cpsf6, ncbp2, rbm26, rbm27, iws1 (regulation of RNA export from nucleus (GO:0046831))
dusp10, sash1a, aida, sash1b, si:dkey-175m17 (regulation of JUN kinase activity (GO:0043506))
shq1, mia2, rpl38, rag2, rag1, mia3 (cellular macromolecular complex assembly (GO:0034622))
aanat2, cfap20, npy, cnr1, agrp (positive regulation of behavior (GO:0048520))
esco2, naa40, naa50, esco1, naa35 (protein acetylation (GO:0006473))
vegfab, pgfb, vegfbb, vegfaa, vegfba, csf1ra, vegfc, vegfd (positive regulation of leukocyte chemotaxis (GO:0002690))
pus3, pus1, mettl3, dkc1, wtap, trub1, mettl14 (mRNA modification (GO:0016556))
dusp3a, samsn1a, samsn1b, cisha, dusp3b, tnfaip8l2b, tnfaip8l2a, pag1 (negative regulation of lymphocyte activation (GO:0051250))
cfap20, naa10, cep41, ift70, ttll3, ttll6 (peptidyl-glutamic acid modification (GO:0018200))
sat1b, amd1, sat2a.2, sat2b, sat1a.1, si:dkey-19b23, hdac10, srm (spermidine metabolic process (GO:0008216))
creb3l2, fes, fer, rint1, inpp5f, ift27 (regulation of intracellular transport (GO:0032386))
slc25a48, slc25a47b, slc22a21, slc25a47a, slc25a29 (quaternary ammonium group transport (GO:0015697))
ccs, sod2, sod1, sod3a, sod3b (cellular response to superoxide (GO:0071451))
